Organism: Homo sapiens
Source: singleCellBase
Tissue: Colon

Markers, PMID 31730855 (33):
ARL16, ASH1L-AS1, ASPSCR1, ATP13A1, BAP1, CCDC24, CLASRP, CYB5D2, DCP2, DDX56, ELL2, FASTK, GNL3, HERPUD1, HSPG2, LINC03057, MAP2K4, MUTYH, NOP2, NUDT8, PHKG2, PIM2, PRAC1, RALGAPA1, REV3L,
RGS16, SBNO2, SLC25A33, SLC8B1, SNTB2, TEPSIN, USP43, ZNF219

Markers, PMID 31730855 (33):
ARL16, ASH1L-AS1, ASPSCR1, ATP13A1, BAP1, CCDC24, CLASRP, CYB5D2, DCP2, DDX56, ELL2, FASTK, GNL3, HERPUD1, HSPG2, LINC03057, MAP2K4, MUTYH, NOP2, NUDT8, PHKG2, PIM2, PRAC1, RALGAPA1, REV3L,
RGS16, SBNO2, SLC25A33, SLC8B1, SNTB2, TEPSIN, USP43, ZNF219

Cell type: Mitotic undifferentiated, Colon
Papers: Mucosal Profiling of Pediatric-Onset Colitis and IBD Reveals Common Pathogenics and Therapeutic Pathways
